GO term: protein phosphatase type 2A complex
Species: Nakaseomyces glabratus CBS 138
Database: Gene Ontology annotations
Description: A protein complex that has protein serine/threonine phosphatase activity that is polycation-stimulated (PCS), being directly stimulated by protamine, polylysine, or histone H1; it constitutes a subclass of several enzymes activated by different histones and polylysine, and consists of catalytic, scaffolding, and regulatory subunits. The catalytic and scaffolding subunits form the core enzyme, and the holoenzyme also includes the regulatory subunit.
Identifier: GO:0000159
Synonyms: PP2A complex
Parent terms: is a protein serine/threonine phosphatase complex
Aspect: cellular component
Evidence codes: IEA electronic annotation

Genes annotated directly (1):
- CAGL0F01397g: part of, IEA
